GO term: mRNA pseudouridine synthesis
Species: Mus musculus
Database: Gene Ontology annotations
Description: The intramolecular conversion of uridine to pseudouridine in an mRNA molecule.
Identifier: GO:1990481
Synonyms: mRNA pseudouridylation
Parent terms: is a pseudouridine synthesis; is a mRNA modification
Aspect: biological process
Evidence codes: IBA biological aspect of ancestor; IEA electronic annotation; ISO sequence orthology; ISS sequence or structural similarity

Genes annotated directly (11):
- Dkc1 (dyskeratosis congenita 1, dyskerin): involved in, IBA
- Pus1 (pseudouridine synthase 1): involved in, IBA; IEA; ISO
- Pus3 (pseudouridine synthase 3): involved in, IBA
- Pus7 (pseudouridylate synthase 7): involved in, ISS; ISO
- Pus7l (pseudouridylate synthase 7-like): involved in, ISS; IEA; ISO
- Pusl1 (pseudouridylate synthase-like 1): involved in, IBA
- Rpusd2 (RNA pseudouridylate synthase domain containing 2): involved in, ISS; IEA; ISO
- Rpusd3 (RNA pseudouridylate synthase domain containing 3): involved in, IEA; ISO
- Rpusd4 (RNA pseudouridylate synthase domain containing 4): involved in, IEA; ISO
- Trub1 (TruB pseudouridine (psi) synthase family member 1): involved in, ISS; IBA; IEA; ISO
- Trub2 (TruB pseudouridine (psi) synthase family member 2): involved in, IBA; IEA; ISO
